microRNA set: HNRNPCL1
Species: Homo sapiens
Database: miEAA, miRTarBase mature

microRNAs (1):
hsa-miR-124-3p
